Organism: Homo sapiens
Source: ChEA3 tissue library, endocrine glands
Content: genes co-expressed with the factor in samples of this tissue

Co-expressed genes (300):
CEP112 PLAC9 DDX50P1 KLHDC8B AC007679.1 EIF4BP2 MNS1 GSG1 C1orf146 ATP8B5P HCN1 UGT1A1 AC005740.3 RP11-465I4.3 RP11-603K19.1 RPL12P7 AC005077.7 PLPPR4 NPHS2 RPL12P26 NCF4 RP11-510I6.2 RPL31P50 ING2 RPL34P31
NAGK SLC36A3 MALRD1 TECRP1 ADAM3A NR2E1 GALNTL5 FAR2P3 PRR7 FAM86DP RPP21 NPM3 RP11-646D13.1 RP11-805L22.2 ZC3H12D CLSPN PLPPR2 FANCC DTD2 KIAA1210 RP11-169L17.3 FAM27E3 ISLR2 RPL7P9 CCL15
C12orf43 HEATR5B CFAP206 SLC8B1 TMEM119 PPIAP11 CATSPERB BST1 EIF3EP2 GCSHP5 VWA5B1 KHDC1 SLC9A4 AGMO TRIM39 RPL10P3 CIBAR1P2 APBA2 MS4A7 CD27 GCSH CDYL PDSS2 ZNF157 ACSM2B
PCDHGA5 CYP2B6 RPL12P1 ACOXL SLIRP-OT1 FBXW12 SLC68A1 HSD17B7 RPH3A STOML1 KLHL6 NALCN GPATCH11 FAM227B RP11-77I22.4 TTLL9 BCORP1 GNG7 TNNT2 GPR82 ARFRP1 SERAC1 TRMT10B GRM6 CMBL
RP11-621K7.1 AACS SPATA32 PLA2G4E ZNF260 RP11-51O6.1 WFDC8 CDH7 TTC34 NR1I3 AC013262.1 TJP1 IGFLR1 PFAS RNF121 PPP1R27 MICB KLF8 MIDEAS PARP11 MKNK1 AC009237.8 ANKS3 P2RX5-TAX1BP3 IQANK1
RPL34P27 CARD19 NOL9 PARPBP RNASEK-C17orf49 SHISA9 LZTS2 WDR59 C20orf144 TRMT2B TECR ARLN NUP43 IHO1 RPL12P8 ZNF8 RNLS NTAN1 AC136289.1 TENT4B THAP9 SRARP CIART INPP5E TYW2
FCN1 KCNAB3 INSYN1 RP11-57C13.5 FARSB CSF3R NUDT7 LHX9 AJUBA AARS2 ALKBH6 CORO2A HAX1 LYPD3 CDH18 CDKL5 LRRIQ1 RP11-153I24.5 SLC35F1 FFAR2 ITGAD ZNF540 RPL7P23 RP11-777J24.1 SPECC1L-ADORA2A
TMEM169 RHOXF2 PAEP BRD4 PACS2 RPP14 POLR1D MED15P9 LIN28B C5AR1 GS1-184P14.2 SLC44A5 IRAK1BP1 SFXN1 ZBTB37 ZNF268 SCIMP MECR SKINT1L ISG20 SHANK2 EIF2AK2 HYPK ATP1B2 ZNF674
ZNF724 CREG2 CTSO HACE1 MARCKSL1P2 NIFKP4 CYP3A43 DGKB IPO5P1 LRCH3 NIPAL1 HERC2P8 PLEKHS1 BRIP1 HERC2P5 EP400P1 DCLRE1C LRTOMT WDPCP NAPG ATP5MJ ZNF587 PDZD7 ZBTB8B ZNF556
CHRNA5 STRN CHCHD1 RDH13 DSTNP2 DRC9 RPL7P6 PPIAP21 DFFA SRGAP3 WHAMM NBEAP1 CRYBB2P1 DNAH17 CFAP74 TSPAN31 CLVS1 NME6 CFAP299 GPR137C PINLYP MTMR10 RP11-846F4.6 EXPH5 AC004057.1
FOXP2 ZCCHC9 SCNM1 INKA2 KCNMB4 UTP6 NSUN3 LETMD1 HVCN1 RNASEK KCNE3 LILRA6 ZNF576 FGGY RP11-24B13.2 ACTR10 MPV17L PUS7L PNLIPRP1 SPMIP5 RGMA SPPL3 ZC3H8 ZNF843 GABPB2
RP11-267J23.4 ITGAE UBAC2 SPTLC1 IL21R SUCLG1 RPL34 TANGO2 HELB AL049794.1 ATP6V0A2 ATP5MC2 ZNF212 CASS4 ATP1A4 HYKK CDKAL1 IGHVII-30-43 RP11-288E14.2 FAM221A RP4-569D19.5 RP11-331G2.6 ZNF500 FTH1P23 MIR9-1HG

Transcription factor: ZNF880 (zinc finger protein 880)
